GO term: regulation of heart rate by cardiac conduction
Species: Sus scrofa
Database: Gene Ontology annotations
Description: A cardiac conduction process that modulates the frequency or rate of heart contraction.
Identifier: GO:0086091
Parent terms: is a regulation of heart rate; is a cardiac conduction
Aspect: biological process
Evidence codes: IBA biological aspect of ancestor; IEA electronic annotation

Genes annotated directly (2):
- KCNE4 (potassium voltage-gated channel subfamily E regulatory subunit 4): involved in, IBA
- SCN1B (sodium voltage-gated channel beta subunit 1): involved in, IBA

Genes annotated directly: involved in, IEA (17):
KCNJ2 CACNA1C PKP2 CACNA2D1 ANK2 KCNQ1 JUP SRC KCNJ5 SCN2B AKAP9 DSP HCN4 ACE CTNNA3 TRPM4 DSC2

Genes annotated directly: involved in, IBA; IEA (4):
- KCNE1 (potassium voltage-gated channel subfamily E regulatory subunit 1)
- SCN3B (sodium voltage-gated channel beta subunit 3)
- KCNE5 (potassium voltage-gated channel subfamily E regulatory subunit 5)
- KCNE2 (potassium voltage-gated channel subfamily E regulatory subunit 2)
